Intestinal stem cell (ISC), Undefined
Mus musculus, CellMarker 2.0

Papers: CellTag Indexing: genetic barcode-based sample multiplexing for single-cell genomics. Genome biology 2019 (PMID 31072405)
Tissue: Undefined
Condition: normal

Marker genes (3):
- Lgr5 (leucine rich repeat containing G protein coupled receptor 5): experiment (PMID 31072405)
- Smoc2 (SPARC related modular calcium binding 2): experiment (PMID 31072405)
- Lrig1 (leucine-rich repeats and immunoglobulin-like domains 1): experiment (PMID 31072405)
